Relations of Homo sapiens NUDC in curated interaction databases, through Pathway Commons

NUDC interacts with AAAS (IntAct) [PMID 25036637]; AAR2 (BioGRID) [PMID 28515276]; ACD (IntAct/BioGRID) [PMID 21044950]; ACLY (BioGRID) [PMID 35831314]; ACTR1A (BioGRID) [PMID 34079125]; ACTR2 (BioGRID) [PMID 34079125]; ADAM9 (BioGRID) [PMID 26344197]; AGBL4 (BioGRID) [PMID 36674791]; AHCY (IntAct/BioGRID) [PMID 28877994, 35831314]; AIFM1 (BioGRID) [PMID 34079125]; AIMP2 (BioGRID) [PMID 35546148, 35831314]; AKAP1 (BioGRID) [PMID 34079125]; AMBRA1 (IntAct/BioGRID) [PMID 25036637, 37689310]; AP1M1 (BioGRID) [PMID 35831314]; ARF6 (IntAct) [PMID 17353931]; ARMC8 (BioGRID) [PMID 29911972]; ATG5 (IntAct) [PMID 17353931]; ATN1 (IntAct) [PMID 32814053]; ATXN10 (BioGRID) [PMID 35831314]; BAG2 (IntAct) [PMID 25036637]; BAP1 (BioGRID) [PMID 35446349]; BBS1 (IntAct) [PMID 25036637]; BBS7 (IntAct) [PMID 25036637]; BIRC3 (BioGRID) [PMID 30948266]; BOP1 (IntAct) [PMID 25036637].
NUDC interacts with BRCA1 (BioGRID) [PMID 26831064]; BTRC (IntAct/BioGRID) [PMID 19615732, 25332235, 25900982, 28514442, 33961781]; CALCR (IntAct) [PMID 25036637]; CAP1 (BioGRID) [PMID 35831314]; CAST (BioGRID) [PMID 26344197, 35831314]; CCDC6 (BioGRID) [PMID 26344197]; CCNF (BioGRID) [PMID 36114006]; CCT8 (BioGRID) [PMID 35831314]; CDC5L (IntAct/BioGRID) [PMID 20467437]; CDH1 (BioGRID) [PMID 25468996]; CFAP52 (IntAct) [PMID 25036637]; CFTR (IntAct) [PMID 29924966, 36012204]; CHAF1B (IntAct/BioGRID) [PMID 27705803]; CLTC (BioGRID) [PMID 35831314]; CNBP (BioGRID) [PMID 35831314]; CORO1B (BioGRID) [PMID 22863883]; CORO1C (BioGRID) [PMID 22863883]; CORO2B (IntAct) [PMID 25036637]; CPOX (BioGRID) [PMID 35831314]; CPSF1 (BioGRID) [PMID 29395067]; CRYAA (IntAct) [PMID 32814053]; CSTB (BioGRID) [PMID 22939629]; CTCFL (IntAct) [PMID 25036637]; CTNNB1 (BioGRID) [PMID 27684187]; CTSZ (BioGRID) [PMID 35831314].
NUDC interacts with CTTN (IntAct) [PMID 28877994]; CUL2 (BioGRID) [PMID 35831314]; CUL3 (BioGRID) [PMID 35563538]; CUL4A (BioGRID) [PMID 35831314]; CUL5 (BioGRID) [PMID 35831314]; CUL7 (BioGRID) [PMID 24711643]; DARS1 (BioGRID) [PMID 35831314]; DCAF11 (IntAct) [PMID 25036637]; DCAF4 (IntAct) [PMID 25036637]; DCAF4L2 (IntAct) [PMID 25036637]; DCPS (BioGRID) [PMID 29478914]; DET1 (BioGRID) [PMID 37689310]; DGKE (IntAct/BioGRID) [PMID 17353931]; DLD (IntAct/BioGRID) [PMID 29128334]; DMWD (IntAct) [PMID 25036637]; DNAJA1 (IntAct/BioGRID) [PMID 25036637, 35271311]; DNAJA2 (IntAct/BioGRID) [PMID 25036637, 33957083, 33961781]; DNAJB1 (IntAct/BioGRID) [PMID 25036637, 27173435, 33957083]; DNAJB4 (IntAct/BioGRID) [PMID 27173435]; DPYSL2 (BioGRID) [PMID 35831314]; DUX4 (BioGRID) [PMID 26816005]; DYNC1I1 (BioGRID) [PMID 28718761]; DYNC1I2 (BioGRID) [PMID 34079125]; DYNC1LI1 (BioGRID) [PMID 33374456]; DYNC2I1 (IntAct/BioGRID) [PMID 25036637, 27173435].
NUDC interacts with DYNLRB1 (BioGRID) [PMID 33374456]; EFTUD2 (BioGRID) [PMID 28515276]; EIF1B (IntAct) [PMID 17353931]; EIF6 (IntAct) [PMID 17353931]; EIPR1 (IntAct) [PMID 25036637]; ELF3 (IntAct) [PMID 17353931]; EML1 (IntAct/BioGRID) [PMID 25036637, 33961781]; EML4 (BioGRID) [PMID 25789526]; ENO1 (BioGRID) [PMID 22658674]; EP300 (BioGRID) [PMID 30110629]; EPB41L2 (BioGRID) [PMID 35831314]; EPRS1 (BioGRID) [PMID 35831314]; ERBB2 (IntAct) [PMID 25036637]; ERCC8 (BioGRID) [PMID 37689310]; ETF1 (BioGRID) [PMID 22863883]; EVC2 (IntAct/BioGRID) [PMID 26638075]; EZH2 (BioGRID) [PMID 27634302, 36517590]; FAF1 (BioGRID) [PMID 28443643]; FAM120C (BioGRID) [PMID 29395067]; FASN (BioGRID) [PMID 35831314]; FBXL7 (IntAct) [PMID 25036637]; FBXO24 (IntAct) [PMID 25036637]; FBXO43 (BioGRID) [PMID 34645483]; FBXW11 (IntAct/BioGRID) [PMID 19615732, 25332235, 25900982, 28514442, 33961781]; FBXW2 (IntAct) [PMID 25036637].
NUDC interacts with FBXW5 (BioGRID) [PMID 37689310]; FBXW7 (BioGRID) [PMID 33961781]; FKBP5 (IntAct/BioGRID) [PMID 25036637, 35271311]; FKBP8 (BioGRID) [PMID 35271311]; FLNB (BioGRID) [PMID 35831314]; FLNC (BioGRID) [PMID 35831314]; FNDC3A (BioGRID) [PMID 32963011]; FOXO1 (BioGRID) [PMID 36964488]; G3BP1 (BioGRID) [PMID 26777405]; GAPDH (BioGRID) [PMID 26344197]; GARS1 (BioGRID) [PMID 35831314]; GBE1 (BioGRID) [PMID 35831314]; GBF1 (BioGRID) [PMID 31519766]; GIPC1 (IntAct) [PMID 32814053]; GNB2 (IntAct/BioGRID) [PMID 25036637, 37689310]; GNB4 (IntAct) [PMID 25036637]; GNB5 (IntAct) [PMID 25036637]; GRK6 (IntAct/BioGRID) [PMID 32707033]; GSTM3 (BioGRID) [PMID 35831314]; GTF2H1 (IntAct/BioGRID) [PMID 27173435]; GTF3C5 (IntAct) [PMID 25036637]; H3-3A (BioGRID) [PMID 22863883]; H3-3B (BioGRID) [PMID 22863883]; HARS1 (BioGRID) [PMID 35831314]; HCFC2 (IntAct) [PMID 25036637].
NUDC interacts with HDAC4 (BioGRID) [PMID 27684187]; HDAC5 (BioGRID) [PMID 21081666]; HDGF (BioGRID) [PMID 21907836]; HLA-B (IntAct) [PMID 17353931]; HLA-C (IntAct) [PMID 17353931]; HNRNPA3 (BioGRID) [PMID 35831314]; HNRNPDL (BioGRID) [PMID 35831314]; HNRNPM (BioGRID) [PMID 35831314]; HSP90AA1 (IntAct/BioGRID) [PMID 19875381, 20675372]; HSP90AB1 (BioGRID) [PMID 35831314]; HSPA1A (BioGRID) [PMID 32687490]; HSPA1B (BioGRID) [PMID 32687490]; HSPA7 (BioGRID) [PMID 32687490]; HSPA8 (BioGRID) [PMID 35831314]; HUWE1 (BioGRID) [PMID 25147182]; IARS1 (BioGRID) [PMID 35831314]; IFT122 (IntAct) [PMID 25036637]; IFT140 (IntAct) [PMID 25036637]; IFT172 (IntAct/BioGRID) [PMID 27173435]; IFT80 (IntAct/BioGRID) [PMID 27173435]; IGBP1 (BioGRID) [PMID 22939629]; INS (BioGRID) [PMID 32457219]; ITGA4 (BioGRID) [PMID 22623428]; JUN (IntAct) [PMID 25609649]; KARS1 (BioGRID) [PMID 22863883, 35831314].
NUDC interacts with KATNB1 (IntAct/BioGRID) [PMID 26929214, 37689310]; KATNIP (IntAct) [PMID 26714646]; KBTBD4 (BioGRID) [PMID 33417871]; KDM6B (BioGRID) [PMID 30224337]; KIF21B (IntAct) [PMID 25036637]; KLF16 (IntAct/BioGRID) [PMID 35140242]; KLHDC1 (IntAct) [PMID 25036637]; KLHDC8A (IntAct) [PMID 25036637]; KLHL26 (IntAct) [PMID 25036637]; KLHL34 (IntAct) [PMID 25036637]; KLHL38 (IntAct) [PMID 25036637]; KLHL6 (IntAct) [PMID 25036637]; KRT18 (BioGRID) [PMID 35831314]; LARP7 (IntAct) [PMID 18281698]; LARS1 (BioGRID) [PMID 35831314]; LCK (BioGRID) [PMID 34079125]; LLGL1 (IntAct) [PMID 24366813]; LLGL2 (BioGRID) [PMID 24366813]; LMAN1 (BioGRID) [PMID 34079125]; LRRK2 (IntAct/BioGRID) [PMID 31046837]; LRWD1 (IntAct) [PMID 25036637]; LXN (IntAct) [PMID 17353931]; MAD1L1 (BioGRID) [PMID 26344197]; MAEL (IntAct/BioGRID) [PMID 25036637]; MAGEL2 (BioGRID) [PMID 34265304].
NUDC interacts with MAP1B (BioGRID) [PMID 35777956]; MAP3K3 (IntAct) [PMID 14743216]; MAP4K1 (IntAct/BioGRID) [PMID 31980649, 32640226, 32707033]; MAPK13 (IntAct) [PMID 19135240]; MAPT (IntAct/BioGRID) [PMID 26269332, 35063084]; MARS1 (BioGRID) [PMID 35831314]; MAT2A (BioGRID) [PMID 35831314]; MDH2 (BioGRID) [PMID 26344197]; MFN2 (BioGRID) [PMID 32877691]; MINK1 (IntAct/BioGRID) [PMID 32707033]; MKS1 (IntAct/BioGRID) [PMID 26638075]; MLST8 (IntAct) [PMID 25036637]; MOS (IntAct) [PMID 25036637]; MOV10 (BioGRID) [PMID 22658674]; MTCH2 (BioGRID) [PMID 32877691]; MTDH (BioGRID) [PMID 35831314]; MTMR7 (BioGRID) [PMID 28675297]; NAA40 (BioGRID) [PMID 33916271]; NAGK (BioGRID) [PMID 33374456]; NAPA (IntAct) [PMID 28877994]; NAPG (IntAct) [PMID 28877994]; NAT10 (IntAct) [PMID 25036637]; NEK8 (IntAct/BioGRID) [PMID 26638075]; NFATC2 (BioGRID) [PMID 27637333]; NHLRC1 (IntAct) [PMID 25036637].
NUDC interacts with NHLRC2 (BioGRID) [PMID 31594818]; NIBAN2 (BioGRID) [PMID 22863883]; NPHP4 (IntAct/BioGRID) [PMID 26638075]; NR2C2 (BioGRID) [PMID 30463901]; NT5DC3 (BioGRID) [PMID 35831314]; NTRK1 (BioGRID) [PMID 25921289]; NUBP2 (BioGRID) [PMID 22939629]; NUDCD1 (IntAct) [PMID 29021621]; NUP85 (BioGRID) [PMID 24927568]; NWD1 (IntAct) [PMID 25036637]; NXF1 (BioGRID) [PMID 22658674]; OFD1 (IntAct/BioGRID) [PMID 26638075]; OGT (BioGRID) [PMID 32994395]; OTUB1 (IntAct/BioGRID) [PMID 26752685]; OTUD4 (BioGRID) [PMID 29395067]; P2RY6 (IntAct/BioGRID) [PMID 30833792]; PAFAH1B1 (BioGRID/HPRD) [PMID 9601647, 12885786, 20675372, 33374456, 34079125]; PAK2 (IntAct) [PMID 17353931]; PAPOLA (BioGRID) [PMID 22863883]; PDIA4 (BioGRID) [PMID 35831314]; PDS5A (BioGRID) [PMID 35831314]; PEX7 (IntAct) [PMID 25036637]; PHGDH (IntAct) [PMID 28877994]; PHLPP1 (IntAct/BioGRID) [PMID 27880917, 33397691]; PIH1D1 (BioGRID) [PMID 28515276].
NUDC interacts with PIWIL1 (IntAct) [PMID 25036637]; PIWIL4 (IntAct) [PMID 25036637]; PLEKHA4 (BioGRID) [PMID 31091453]; PLEKHA7 (IntAct) [PMID 28877994]; PLEKHF2 (BioGRID) [PMID 35831314]; PLK1 (BioGRID/HPRD) [PMID 12852857]; PML (BioGRID) [PMID 34795231]; POC1A (IntAct/BioGRID) [PMID 25036637, 26638075, 33961781]; POC1B (IntAct/BioGRID) [PMID 25036637, 26638075, 28514442, 33961781, 37689310]; POLD1 (BioGRID) [PMID 27684187]; POT1 (IntAct/BioGRID) [PMID 21044950]; PPM1H (BioGRID) [PMID 35831314]; PPME1 (BioGRID) [PMID 22939629, 26499835]; PPP5C (IntAct/BioGRID) [PMID 28330616]; PPP6C (BioGRID) [PMID 27684187]; PPP6R2 (IntAct/BioGRID) [PMID 24255178]; PREB (IntAct) [PMID 25036637]; PRKAB1 (IntAct) [PMID 17353931]; PRKN (BioGRID) [PMID 32929329, 35256949, 35987950]; PRMT1 (BioGRID) [PMID 34728620]; PRNP (BioGRID) [PMID 36543142]; PRPF19 (IntAct/BioGRID) [PMID 25036637, 35831314]; PRPF8 (BioGRID) [PMID 34079125]; PTDSS2 (BioGRID) [PMID 35271311]; PUF60 (BioGRID) [PMID 22863883].
NUDC interacts with QARS1 (BioGRID) [PMID 35831314]; RAB25 (BioGRID) [PMID 37232246]; RAG1 (IntAct) [PMID 25036637]; RARS1 (BioGRID) [PMID 35831314]; RBM39 (BioGRID) [PMID 28302793]; RDX (BioGRID) [PMID 35831314]; RECQL4 (BioGRID) [PMID 29229926]; RHOG (BioGRID) [PMID 31871319]; RICTOR (BioGRID) [PMID 35973513]; RIN3 (IntAct/BioGRID) [PMID 32552912]; RND2 (BioGRID) [PMID 31871319]; RPGR (IntAct/BioGRID) [PMID 26638075]; RPN1 (IntAct) [PMID 28877994]; RPRD1B (IntAct/BioGRID) [PMID 28877994, 35831314]; RPS17 (IntAct/BioGRID) [PMID 25036637]; RPS6KB2 (BioGRID) [PMID 25324306]; RPSA (IntAct) [PMID 28877994]; RRBP1 (IntAct) [PMID 28877994]; RRP9 (BioGRID) [PMID 33961781]; RSPRY1 (IntAct) [PMID 28877994]; S100A2 (BioGRID) [PMID 35831314]; SAFB (IntAct) [PMID 28877994]; SCAP (IntAct) [PMID 25036637]; SCPEP1 (BioGRID) [PMID 35831314]; SDC4 (IntAct) [PMID 28877994].
NUDC interacts with SEC13 (IntAct) [PMID 28877994]; SEC23A (IntAct) [PMID 28877994]; SEC23B (IntAct) [PMID 28877994]; SEC24C (IntAct) [PMID 28877994]; SEH1L (IntAct) [PMID 28877994]; SEMA7A (IntAct) [PMID 28877994]; SEPHS1 (IntAct) [PMID 28877994]; SEPTIN2 (IntAct) [PMID 28877994]; SEPTIN7 (IntAct) [PMID 28877994]; SERPINH1 (IntAct) [PMID 28877994]; SET (IntAct) [PMID 28877994]; SETD1A (IntAct) [PMID 28877994]; SF1 (IntAct) [PMID 28877994]; SFPQ (IntAct) [PMID 28877994]; SGF29 (IntAct) [PMID 28877994]; SGTA (IntAct) [PMID 28877994]; SH3GL1 (IntAct) [PMID 28877994]; SH3KBP1 (IntAct) [PMID 28877994]; SHKBP1 (IntAct) [PMID 28877994]; SIM2 (IntAct) [PMID 25036637]; SIPA1L3 (IntAct) [PMID 28877994]; SKIC8 (BioGRID) [PMID 37689310]; SLBP (IntAct) [PMID 28877994]; SMN1 (IntAct) [PMID 28877994]; SMN2 (IntAct) [PMID 28877994].
NUDC interacts with SMTN (IntAct) [PMID 28877994]; SNRNP70 (IntAct) [PMID 28877994]; SNW1 (IntAct/BioGRID) [PMID 20467437, 28877994]; SNX9 (IntAct) [PMID 28877994]; SOD1 (BioGRID) [PMID 26344197]; SORBS1 (IntAct) [PMID 28877994]; SORBS2 (IntAct) [PMID 28877994]; SP1 (BioGRID) [PMID 35831314]; SPINT1 (IntAct) [PMID 28877994]; SPTAN1 (IntAct) [PMID 28877994]; SPTBN1 (IntAct) [PMID 28877994]; SQSTM1 (IntAct) [PMID 28877994]; SRC (IntAct) [PMID 28877994]; SRRM2 (IntAct) [PMID 28877994]; SRRT (IntAct) [PMID 28877994]; SSR1 (IntAct) [PMID 28877994]; STAU1 (BioGRID) [PMID 30948266]; STIP1 (BioGRID) [PMID 33239621]; STOML2 (IntAct) [PMID 28877994]; STON2 (IntAct) [PMID 28877994]; SUZ12 (BioGRID) [PMID 27634302]; SWSAP1 (IntAct) [PMID 31665741]; SYMPK (BioGRID) [PMID 29395067]; TARS1 (BioGRID) [PMID 22863883]; TBL1Y (IntAct) [PMID 25036637].
NUDC interacts with TBL3 (IntAct) [PMID 25036637]; TDRD9 (IntAct) [PMID 25036637]; TENT5C (BioGRID) [PMID 32963011]; TFDP3 (IntAct) [PMID 25036637]; THOC6 (IntAct) [PMID 25036637]; TIMM9 (BioGRID) [PMID 26344197]; TIMP2 (IntAct) [PMID 17353931]; TINF2 (IntAct/BioGRID) [PMID 21044950]; TIPARP (BioGRID) [PMID 35439318]; TLE2 (IntAct) [PMID 25036637]; TLE6 (IntAct) [PMID 25036637]; TLN1 (BioGRID) [PMID 22863883]; TNFRSF10D (IntAct) [PMID 17353931]; TNIK (IntAct) [PMID 17353931]; TP53BP1 (BioGRID) [PMID 22990118]; TRIM17 (IntAct) [PMID 25036637]; TRIM24 (IntAct/BioGRID) [PMID 24981860]; TRIM25 (BioGRID) [PMID 29117863]; TRIM67 (BioGRID) [PMID 36215168]; TRMT1 (BioGRID) [PMID 22939629]; TSSK1B (IntAct/BioGRID) [PMID 32707033]; TUBA1A (BioGRID) [PMID 34079125]; TUBA4A (BioGRID) [PMID 34079125]; TUBB (BioGRID) [PMID 34079125]; UBE2M (BioGRID) [PMID 28581483].
NUDC interacts with UFL1 (BioGRID) [PMID 32807901]; UGP2 (BioGRID) [PMID 22863883]; VAT1 (BioGRID) [PMID 35831314]; VCAM1 (IntAct) [PMID 22623428]; VCP (BioGRID) [PMID 35562734]; VDAC1 (IntAct) [PMID 17353931]; VHL (IntAct) [PMID 17353931]; VIRMA (BioGRID) [PMID 29507755]; VPS26A (BioGRID) [PMID 22863883]; VPS29 (BioGRID) [PMID 22863883]; VPS35 (BioGRID) [PMID 22863883]; WDFY2 (IntAct/BioGRID) [PMID 25036637, 33961781]; WDR31 (IntAct) [PMID 25036637]; WDR35 (IntAct/BioGRID) [PMID 27173435]; WDR36 (IntAct) [PMID 25036637]; WDR5B (BioGRID) [PMID 37689310]; WDR81 (IntAct) [PMID 25036637]; WDR88 (IntAct) [PMID 25036637]; WDR90 (IntAct) [PMID 25036637]; WDR91 (IntAct) [PMID 25036637]; WDTC1 (IntAct/BioGRID) [PMID 25036637, 37689310]; WIPI2 (IntAct/BioGRID) [PMID 20562859]; WRAP73 (IntAct/BioGRID) [PMID 25036637, 33961781]; WSB2 (IntAct/BioGRID) [PMID 25036637, 37689310]; XPO1 (BioGRID) [PMID 35831314].
NUDC interacts with YAF2 (BioGRID) [PMID 27684187]; YAP1 (BioGRID) [PMID 27684187]; YWHAZ (BioGRID) [PMID 35831314]; ZDHHC5 (IntAct) [PMID 31402609]; ZRANB1 (BioGRID) [PMID 35944360]; ZYX (BioGRID) [PMID 22863883].